# ZNF432 (zinc finger protein 432)

Organism: Homo sapiens
Source: ChEA3, ARCHS4 co-expression library
Content: the 300 genes whose expression follows the factor's most closely across public RNA-seq samples

Co-expressed genes (300):
ZNF713, ZNF793, CA5A, ZBTB8B, FAM221A, HPRT1P2, TCF23, ZNF891, ZNF431, OR7D2, FAM227A, AP4S1, MORN3, U2AF2, SZRD1, ZNF8, GANAB, PKD1L2, AGO3, HCAR1, ZBTB8A, ZNF665, OLA1P3, PCDHA4, APH1A,
IZUMO2, NACC1, ZNF774, MRPS17P1, ZNF556, NELFB, PRPF19, TRAF7, NPFFR1, MPV17L, TSLIG3C, CATSPERG, TMPRSS11F, ZNF382, TLCD2, GTF2IRD2, RAB1B, ODF2L, TRIM73, ARF3, RAB35, LRRC59, MCF2L2, ZNF674, CAPNS1,
CCDC122, GABPB2, ZNF829, SPATA6L, ZNF320, RGPD5, HDGF, USP5, LINC02210, ISY1-RAB43, PTPA, WDR1, IFT22, CFAP69, ATXN7L3, RNFT2, LHFPL5, KIR3DX1, HTN1, NUCB1, PDE4C, CA5B, SLC26A8, EIF4G1, CCNB3P1,
ZNF506, BAG6, LRRC57, UPF1, XPNPEP3, TKT, WTIP, ADGRD2, FLII, EIF5A, ZFP82, INTU, KIF6, TMEM266, ASB3, TRIM28, FOXL2NB, MOGS, RAB5C, ASPA, RILPL1, TCTN2, ZNF568, PSPN, AKT1,
CENPB, GALR1, PCDHB1, ZNF844, ZNF850, ZDHHC15, MINK1, NFE2L1, TMEM105, ZNF626, CNR2, MDM4, C5AR2, GNB2, ZNF716, P2RX5-TAX1BP3, ZNF554, DNAJC18, MOGAT3, P4HB, SDF4, PRKCSH, HNRNPUL2-BSCL2, TMEM212, PCDHGA6,
NMNAT1, ORC4, HNRNPL, EEF2, ZNF37BP, ZNF675, CFAP92, GNB1, PES1, PPP5D1P, TMEM213, INTS1, ZNF70, ATP1A4, STMND1, ACBD7, SANBR, LRRC36, PPP6R1, PCDHGA8, TMEM67, ZNF383, ZFP14, ZNF785, FSIP2,
WDPCP, RPS6KA5, ZNF814, ZBTB25, SLC25A16, VARS1, SLC35E3, BCAS4, FAM120A, MGAT4B, NUGGC, PCDHA9, ACOT11, FAM228B, CYSLTR1, PRRC2A, ZNF99, MTND4P30, PPP1R9B, UBXN2A, PGBD4, PAAF1, ZNF667, LRRC49, ZNF273,
AP2M1, ZNF292, YKT6, NXNL2, GTF2IP7, HINFP, NPHP3, CLUH, MEIOC, DZANK1, ADAMTSL3, SMARCD2, PRR19, F2RL3, ZNF841, CCDC90B, SMG5, ZNF442, HNRNPUL1, CATSPERB, ANKRD36, XKR9, CFAP221, CARM1, CYP27C1,
CYP4F8, FBXO48, DNAL1, ZNF562, TEX9, PLEKHD1, PKM, TOGARAM2, LRRC74B, SLC52A3, ZNF566, ABCA9, ARHGDIA, CNKSR3, TMC2, AMD1P4, SEC61A1, ZBTB3, ELOCP33, ACTN4, LASP1, ZNF426, EFCAB12, CTDNEP1, ZNF26,
ZNF385C, CEACAM22P, RPAP2, TCEANC2, VSTM4, HERC2P8, NOP9, ZNF587, LMNB2, HERC2P5, BLTP2, CAPN1, ZNF765, YBX1, SND1, SLC36A2, ZNF264, RHBG, CERS2, EFHC1, PBX2, PNPLA6, SLC52A1, DAND5, CHMP4B,
TCTN1, SLC4A2, CHRNA7, FGF13, GK5, SLFN12L, PDCD6IPP2, LRRD1, CCDC30, GRINA, RPL8, ZNF19, INPPL1, ZNF396, ZSCAN30, STPG1, BSG, TMEM78, KCTD19, SCAF1, USHBP1, ZNF605, IPO5P1, EIF4H, MYCBPAP,
PLA2G4C, TIGD1, ATP1A1, PDZD7, OAZ1, UBTF, KCNV1, ZNF835, PRKACA, HNRNPAB, ASB18, MAZ, DMAC2L, TAOK2, PCBD2, ZNF737, RSPH10B2, FBXL20, NOS1, MFN2, EIF3B, NOMO2, SUZ12P1, TFE3, TMEM192
